# autosomal recessive nonsyndromic deafness 115

Organism: Rattus norvegicus
Source: Alliance of Genome Resources disease annotations
Evidence codes: IEA electronic annotation

An autosomal recessive nonsyndromic deafness characterized by onset in early childhood of severe sensorineural hearing impairment that has material basis in homozygous or compound heterozygous mutation in the SPNS2 gene on chromosome 17p13.2.

Associated genes (1):
- Spns2 (SPNS lysolipid transporter 2, sphingosine-1-phosphate): implicated via orthology, IEA based on SPNS2 (Hsa)

Identifier: DOID:0111643
Synonyms: autosomal recessive deafness 115; DFNB115; hearing loss, autosomal recessive 115; SPNS2-related condition
Parent terms: is a autosomal recessive nonsyndromic deafness
